establishment of protein localization
Homo sapiens, Harmonizome dataset GO Biological Process Annotations 2015

The directed movement of a protein to a specific location. (Gene Ontology, GO_0045184)

Link: http://amigo.geneontology.org/amigo/term/GO:0045184
Set type: biological process

Genes (1216):
RAP1A, KDELR1, PICK1, TNPO2, CCR7, GLE1, SNAP91, CD74, RAB15, NEUROD1, RAB32, SRP72, RBPJ, TFRC, TOM1L2, ATG9A, SRP54, VPS39, SEC11A, RGPD8, GPM6B, TIMM8A, GDI2, TSNARE1, RPL36,
ZFYVE9, BLOC1S6, CAMK2G, SYTL3, BCAP29, VTI1A, BAG6, STX1A, TTC8, ARFGAP1, POFUT3, SEC23A, TRAM1, PRAF2, AP1G1, VIPAS39, VPS28, PAN3, YWHAG, RANBP6, CHMP5, NASP, RAB23, AP4E1, NUP62CL,
POU2F2, PEX2, TLR2, TSPAN17, RAB31, RPL21, MVB12B, VPS4B, ZDHHC3, EGR2, ATP6V1G2, NUP54, AP5M1, SMURF1, JAGN1, ARRB2, SEC62, COPB2, CCL19, SRPRB, PEX1, GABARAP, RABEP1, RPS8, AMN,
ATP10B, KPNA4, SSR3, RAB3IP, TIMM23, NPC1, AP1M2, LIN7A, BBS4, MCFD2, RAB40C, MYRIP, SEC61A2, CCDC22, COG3, SCAMP5, CPLANE2, DYNLT1, RBM22, SPCS1, PEX7, RAB25, MTERF4, GOLPH3, BTN3A1,
MYL12A, ANXA1, RPS10, ARF4, SYK, ARFRP1, TMED5, BBIP1, RPL15, PDX1, DLG4, RPL27A, RAB5C, RAB33B, UBL4A, LRWD1, LIMS1, SNX5, SSR4, DNM2, RAB3B, AGAP1, STX11, ERP29, TRAPPC8,
KIF18A, SERAC1, EIF2D, RPS4Y1, TNFSF13B, GOLGA1, NEDD4, OGA, NUP133, RIMS1, TSG101, SPIRE2, FLOT2, ZFAND6, F2R, COPZ1, VPS11, LZTFL1, LMAN1, ZDHHC15, RPL7, FMN2, SAMM50, RAB14, YKT6,
FYB1, SYNE3, PPY, SNX19, ABCG1, ARRB1, COMMD1, RAB18, RAB6B, TOMM5, NOD2, OS9, LAMP1, BAX, TOB1, ASPSCR1, RPS19, RABIF, RTP1, AP4S1, PPT1, AP5Z1, MAPK9, ENTR1, VPS37D,
IPO13, RAB41, PAM16, AIM2, SMAD2, DENND1B, CALR, STX1B, F11R, PIK3R2, SURF4, PKP2, TMCO6, SCAMP1, RPS2, KLRF2, HINFP, NGFR, AKAP6, GOPC, TSPAN5, SERP1, NUP210, AKAP5, EXOC6,
LRSAM1, IFT27, STX18, AP3M2, PSEN1, TSPAN10, NUP58, TIMM8B, SYNRG, SEC23IP, RPS29, GET3, ARF6, GSK3B, MYH9, PML, COPA, NSF, TRNT1, VTCN1, TOMM34, RAB7B, AIP, NUP62, PMPCB,
MT3, TBC1D5, TXNIP, APOB, AP1M1, LMTK2, EXOC7, RAB34, IFT25, CANX, CHMP2A, RPL23A, RHOD, SCG2, ITGA8, RPS6, TMED4, TOMM6, POM121, RAB3C, LYST, STX8, VPS37A, MON2, RRBP1,
NAPG, KATNB1, PEX5, TMED1, RPL13A, RABL3, NXT1, AP3S1, PEX26, NUP214, ARL3, MYADM, CARMIL2, ANK1, SNF8, NAGPA, DDOST, CCT6B, BBS7, DAB2, ENY2, HOMER3, RPL27, XBP1, SEC23B,
SNAP23, SEH1L, ABRA, SYS1, ARF5, NUP160, AP5B1, STX7, RPS17, SPTBN4, RPL26L1, PDCD6IP, PHIP, RAB8A, CUBN, APOE, PDE2A, ILDR2, RABL2B, MCOLN1, GOLGA7, CCDC91, RPAIN, SLU7, ABCB9,
ANKRD27, GAL, ZP3, SYTL2, UEVLD, REP15, HSP90AA1, SPIRE1, APBA1, TIMM50, RTP2, TREM1, CACNB1, SLC11A1, BTF3, RPLP0, DERL1, ZP2, FGF9, RPL10, SENP2, GCC1, APBA2, IFNG, ARFGEF2,
RPL24, ATG3, EXOC6B, SAR1B, KCNIP3, HSP90B1, NUP43, SNX30, TPR, HIKESHI, JUN, RPLP2, LONP2, BBS1, TRPS1, ATP6V1H, CHML, CDH1, NLRC4, EIF5AL1, VPS33B, CHMP7, PEX3, EGF, NAPA,
RPS3, NOTCH2, TNPO1, NUTF2, GFER, RPS23, NUP155, EHD1, PITPNM1, CHMP4A, ACD, ATP6V1C2, SEC24B, SIX2, PALM, RANBP2, MCL1, LSG1, GCC2, TSPAN33, RILPL1, APBA3, RPL38, PEX14, AP1S2,
TIMM10B, NDUFA13, CACNA1C, SVBP, RAB3GAP1, NUP42, SNX3, LIN7B, SNX27, AP3M1, TESC, AP2B1, SLC25A6, SEC31B, RAB11B, ZW10, TIMM9, DUOXA2, FOXP1, GNPTAB, DNAJC19, HOOK1, TMED2, CD63, SNCG,
KPNB1, NUP107, LMF1, CHI3L1, MCM3AP, CHM, SNX22, KIF13A, PIK3R4, ARFIP1, NPM1, HSPA4, VPS45, XPO5, RAB1B, FHIP1B, RGPD3, PKDCC, XPO6, PNP, RHBDF1, CLTCL1, RTP3, SFT2D1, BRAF,
ARHGEF2, NECAB3, RPS11, SLC7A6OS, TP53, NECAP2, VPS13D, SRPRA, F2RL1, VTA1, STX6, RAMP1, VPS25, RP2, TIMM21, ARFGAP3, PLEKHA8, LYN, RAB13, ECT2, DDX19B, SDCBP, RAB10, S100A10, EGFR,
USO1, CHMP1B, RAB9B, TOMM20, SEC61A1, CHMP6, OPRD1, HAP1, TRAK1, PARD3, SEC63, ATP6V0A1, GORASP1, EHD3, TCF7L2, KDELR2, TAP2, STON2, PEX16, SYNGR2, LILRB1, STRADA, RIMS2, RAB27A, ATP6V1G1,
TRAK2, RAB12, RPL9, ATP6V1F, RAB6C, SEC13, ATG7, EXOC4, STX16, RPL34, TSNAX, PALS1, PRKCB, DMBT1, TGFB3, BBS5, GUK1, MYO5A, RAB3GAP2, NXT2, PACS2, HPS4, CALCRL, PLK1, COPG1,
ARF3, GAS6, RAB3A, MOAP1, AP5S1, AKT2, COPB1, RAB17, NUP35, FIS1, FRAS1, CEP41, SNX33, RPL36A, CD40LG, HTT, RAB4A, TRIM27, TACR2, BET1L, COG2, ADAMTS9, CPLX1, MS4A2, VPS52,
FFAR1, TOMM22, ATP6V0A4, SRP9, RPL5, LCA5, PREB, SCAMP4, YWHAH, AKAP12, GIPC1, IST1, SNX20, ERBIN, SNX32, PHAX, RAB42, BLZF1, OPTN, TIMM10, VPS51, PPP1R10, TSPO, RAB20, RAN,
RPS4X, CNTN2, GOSR1, SNX10, TSPAN14, RAP2A, RPL4, RABEP2, RPN2, KLHL20, RPS18, SDAD1, FKBP1B, RPS28, DNAJC15, AP1B1, ZFAND2B, RAB5B, COL1A1, RNF19B, RINT1, PDCD6, SPTBN1, NACAD, RAB5A,
SNX17, AP3B1, GCKR, XPO7, RPL35, SNX15, KDELR3, JAKMIP1, SLC15A1, STX2, TRIM3, BCAP31, SERP2, STX17, TAOK2, AP1G2, TMEM115, RPL8, VPS36, ACVR2B, MACROH2A2, SNX14, ATG4A, DAG1, STEAP3,
STXBP1, RAB4B, RUFY1, STAM, GET4, GRPEL2, RHOB, SEC16A, RAB22A, VPS53, KLC1, RPS14, NECAP1, SORL1, RAB21, ATP6V0B, BMAL1, PPARG, CCDC93, SEC61B, TOM1L1, ADORA1, RAB11FIP5, PCLO, LEP,
REEP1, COG1, PEX5L, RPS24, HGS, TF, SEC22A, NKD2, MFN2, VPS37B, VPS33A, RFFL, COG5, NOP58, NLGN1, RUVBL2, CHP2, FBXO7, ATP6AP1, PGAP1, KPNA6, MAPK1, SPRN, UNC93B1, BET1,
GPR119, SLC15A4, HOOK2, STRADB, CFL1, SAR1A, PTPN23, IFIT1, BTN3A2, RAB3IL1, SYTL4, STXBP3, TLK1, SEC24C, XPOT, RPS16, ITGA2, RPL30, SCFD2, SNX16, TRAM2, GOSR2, EIF5A2, SNX11, RGPD2,
SEC22C, MX2, COG7, MSR1, ATP6V1B1, SLC15A5, VPS13A, AHCTF1, ITGB1BP1, TBC1D17, PEX19, CHMP1A, RPL11, ARFGAP2, ZG16, STX10, CADPS2, ICMT, ATP6V1B2, CBLN1, LMNA, RANBP17, ING1, AGAP3, CPLX3,
STXBP5L, IFT22, CEP55, STXBP2, RAB29, HERC2, CD3G, YWHAQ, SCAMP3, APOBEC1, TRAM1L1, PIK3R1, ACAP1, SLC15A3, NDC1, KPNA5, CLTC, AKR1C3, PPP3CA, PEX10, RAB2A, TRAF3IP2, IL1RN, SNX9, MTX1,
MDM2, POLA2, CHP1, SIX3, MC4R, MAMDC4, COG6, RPL12, GET1, REEP2, RPS15A, MICALL1, INPP5K, TOMM70, AP3S2, OXA1L, IFT20, EPS15, ATP10D, TSPAN15, KIF17, TRIP11, AP2A1, NOX5, RPL29,
IPO8, ARFGEF1, VAMP4, RABL2A, ARL4D, SMYD3, ABCA1, CLIP1, VPS37C, CYB5R4, SEC24D, S100A12, MCC, KPNA1, RAB35, FAM3B, VLDLR, LRP1B, PAFAH1B1, ARF1, NUP37, CHMP2B, NFKBIA, KPNA2, LAMA5,
S100A13, PKD1, SNX31, DDX19A, EXOC1, MFF, JUP, CDC37, RAB40AL, STX4, PLEKHA1, SNX1, GGA2, AP2A2, NACA2, VCP, HNF1B, OR1D2, TOM1, STAP1, AP3B2, DENND1A, RPL18, NLRP3, VPS16,
ATP10A, CHMP4C, CENPF, VPS13B, C2CD5, PACSIN1, KIF13B, MVP, NCF1, WASHC4, RYR2, TOMM7, RAB40B, FLOT1, MYO7A, BCL6, ATG4C, TNKS, MTX2, OLFM2, RPL37A, GATA3, PTTG1IP, GRIK2, WNT4,
WASHC2C, FLNA, DNAJC14, CLTB, CDK5, ANK3, IPO9, RPL35A, RPS3A, MACIR, EIF2AK3, WFS1, GPIHBP1, AP2M1, TOR1A, HPS1, ATG16L1, CLU, ACTN4, RPS7, MLC1, PLEK, EXOC2, RGPD1, CD24,
SRP19, VPS26A, RPH3A, RPSA, DUSP16, SPCS3, NUP88, BCL3, KIF20A, KPNA7, COG4, SNX2, CALCR, WBP2, PLEKHF2, NUP93, RPL39, RAB26, VPS35, SEC16B, DENND4C, CHMP4B, SYTL1, STX12, ANXA2,
AP2S1, UNC119, CTTN, DNAJC13, SGF29, BBS9, COX18, SFT2D3, RAB39B, RHBDF2, ATP6V0E1, CLIP3, XPO1, ANK2, RILPL2, MTM1, RPS13, ATP6V1A, SNX4, RPL23, AP3D1, SCG5, CTSA, TGFB1, RBSN,
HES1, RANGRF, PPID, AGAP2, RAB11A, EIF5A, EXOC5, PDIA4, TMED3, COPE, CSE1L, ERC1, AP1S1, RPN1, RAB1A, EXOC3, RPL31, SELENBP1, RAB30, VAMP8, AGT, LTBP2, GGA3, YWHAZ, RPS27,
ATP6V1C1, RPL7A, JAK2, MTX3, APOC3, RTN2, WASHC3, BLOC1S3, VPS26B, TOMM40, RPL19, IPO5, ATP6V0E2, AAAS, TOMM40L, NPNT, GDI1, SCAMP2, DOP1B, UNC119B, RPLP1, BBS2, PDIA3, ATP6V0A2, CD36,
SSR2, PACS1, KIF14, TGFBRAP1, RPS20, RAB36, DNAJC27, PMPCA, SSR1, VAMP2, RAB7A, NMD3, BECN1, RPS15, VPS4A, VPS35L, VIP, AFTPH, RAPGEF4, STXBP4, SELENOS, AP4B1, RAB33A, RPS5, RPS27A,
SNX18, SYTL5, DERL2, JAK3, RTP4, ATG4B, TCIRG1, SEC24A, WASHC1, CADPS, GPAM, ATP6V1G3, AZGP1, KRT18, NUP153, PEX6, USE1, PSEN2, WASHC5, XPO4, HOOK3, NUP50, LCP2, VPS13C, SFT2D2,
RAB24, RASSF9, DGKD, CRIPT, STX5, SRP14, TMED9, CXCL10, ATP6V1D, ZMAT3, RPL41, RGPD4, MAFA, RAB27B, RAB43, RAMP3, TNF, GDAP1, SLC30A8, NOTCH1, TSC2, CAV3, RPL37, RPL3, TAP1,
RPL32, TNPO3, RAB38, BSG, MACF1, ZFYVE16, SCARB2, IFT122, LRP1, COG8, LIN7C, ATP6V1E1, DUOXA1, RERE, RPS25, RPL14, RPS9, HSPA9, TIMM17B, AAGAB, DNLZ, RAB19, HDAC6, MLPH, DRD1,
VGF, RPL13, ATP6V0D2, SEC22B, STAT3, ATP6V0C, ATP9B, KPNA3, SPCS2, GRPEL1, ATG4D, VAMP3, EXOC8, YWHAB, RASEF, RAB6A, COPG2, GOLT1A, NUP188, SNX7, RPL28, IPO7, RPL10A, WDPCP, YIF1A,
ARL6, ARHGAP33, PRICKLE1, GOLT1B, RPS12, TIMM22, AKT1, SNX12, MYO1C, PCSK5, CEP290, TNFAIP3, MYO6, IPO4, SNX13, CBLB, CEP57, ATP1B1, RAB11FIP1, RAB39A, RFTN1, PTPRN, RILP, MVB12A, RPL26,
SNAP29, GGA1, RPGR, CCHCR1, SNAPIN, UBA52, TIMM17A, STX3, HID1, RPL18A, RPS21, VPS26C, SNX25, GOLGA4, VPS54, APPBP2, ATP6V0D1, RAB40A, YWHAE, RABGEF1, CHCHD4, H1-5, SYNGR1, LAX1, UBE2Q1,
NRAS, PIP5K1A, TCP1, PRKCI, IFT56, LMAN2, RPL22, RINL, ATG10, SNX6, ANKRD50, YIPF5, MIA3, ARL6IP1, RAMP2, ZDHHC17, SYNDIG1, SCFD1, AKTIP, PEX12, TIMM13, ITGB1, NCKIPSD, WASHC2A, MGARP,
STXBP5, PRKG2, SNX8, ARCN1, SNX24, MYO5B, STAM2, SEC11C, NUP85, GRIN3B, RAB9A, PKP3, LMAN2L, RAB2B, SIL1, UBAP1, RANBP3, FUZ, SLC18A2, RPL6, TOMM20L, TGFB2, MACROH2A1, SLC15A2, VPS18,
ATG16L2, RAB8B, SNUPN, SEC31A, AP1AR, RAB3D, EIF4ENIF1, SRP68, CBLN4, DENND2A, VAMP5, RAB11FIP2, RPH3AL, ATP6V1E2, RPL3L, SNX21, VPS29, AP4M1, DOP1A, RAB37, TIMM44, BID, SEC61G, VTI1B, PTCH1,
CLTA, UNC50, AHCYL1, COPZ2, TMED10, DMTN, GABARAPL2, STYX, PGAP2, IPO11, NAPB, STX19, PDZK1, VAMP7, AP1S3, VPS41
